Organism: Rattus norvegicus
Source: Rat Genome Database, Mammalian Phenotype annotations

Genes whose perturbation gives this phenotype (4):
- Adgrl3 (adhesion G protein-coupled receptor L3): PMID:31176715
- Cntnap2 (contactin associated protein 2): PMID:30126973
- Nrg1 (neuregulin 1): PMID:21620900
- Nrxn1 (neurexin 1): PMID:25420124

Phenotype: increased startle reflex
reduced threshold or more severe reflex response to variable stimuli, often auditory; usually measured by amplitude of whole body flinch
Identifier: MP:0001488
Synonyms: increased startle response in acoustic startle test
Parent terms: is a abnormal startle reflex
